Relations of Homo sapiens RNF25 in curated interaction databases, through Pathway Commons

RNF25 interacts with ACE2 (BioGRID) [PMID 37499664]; CCNF (BioGRID) [PMID 36114006]; CMTR1 (BioGRID) [PMID 33961781]; DFFA (BioGRID) [PMID 35831314]; ENG (IntAct/BioGRID) [PMID 31540324]; GCN1 (BioGRID) [PMID 36638793]; HSPA1A (BioGRID) [PMID 33961781]; HSPA1B (BioGRID) [PMID 33961781]; HSPA7 (BioGRID) [PMID 33961781]; HSPA8 (IntAct/BioGRID) [PMID 28514442, 33961781]; HTATSF1 (BioGRID) [PMID 33961781]; IGKC (IntAct) [PMID 28514442]; IVL (IntAct/BioGRID) [PMID 28514442, 33961781]; KCTD21 (IntAct/BioGRID) [PMID 32296183]; LCN2 (IntAct/BioGRID) [PMID 28514442]; MAPK1 (BioGRID) [PMID 35831314]; MAPT (IntAct) [PMID 26402096]; MEOX2 (BioGRID) [PMID 32296183]; MINDY3 (IntAct/BioGRID) [PMID 26186194, 28514442, 33961781]; NKD2 (IntAct/DIP/BioGRID) [PMID 18757723]; PRKN (IntAct) [PMID 32814053]; PSMD10 (BioGRID) [PMID 28514442]; RBFOX1 (IntAct/BioGRID) [PMID 28514442, 33961781]; RELA (BioGRID/HPRD) [PMID 12748188]; RPL7 (BioGRID) [PMID 36638793].
RNF25 interacts with RPS13 (BioGRID) [PMID 36638793]; S100A7 (IntAct/BioGRID) [PMID 28514442, 33961781]; SCFD1 (BioGRID) [PMID 35271311]; SERPINB4 (IntAct/BioGRID) [PMID 28514442, 33961781]; SLC2A7 (BioGRID) [PMID 33961781]; SRP19 (BioGRID) [PMID 33961781]; STX18 (BioGRID) [PMID 35271311]; STX5 (BioGRID) [PMID 35271311]; TRIM27 (IntAct/BioGRID) [PMID 22493164]; TRIM67 (BioGRID) [PMID 36215168]; TULP3 (BioGRID) [PMID 33187986]; UBC (BioGRID) [PMID 16196087]; UBE2D1 (IntAct/BioGRID) [PMID 14517261, 19549727, 19690564, 32296183, 33961781]; UBE2D2 (IntAct/BioGRID) [PMID 14517261, 19549727, 19690564, 24901938, 26186194, 26475854 and 2 more]; UBE2D3 (IntAct/DIP/BioGRID) [PMID 16462746, 19549727, 19690564, 28514442, 32296183, 33961781]; UBE2D4 (IntAct/BioGRID) [PMID 19549727, 19690564, 28514442, 33961781]; UBE2E1 (IntAct/BioGRID) [PMID 19549727, 19690564, 28514442, 33961781]; UBE2E2 (IntAct/BioGRID) [PMID 19549727, 28514442, 33961781]; UBE2E3 (IntAct/BioGRID) [PMID 19549727, 19690564, 24901938, 26475854, 28514442, 33961781]; UBE2L6 (IntAct/BioGRID) [PMID 19690564]; UBE2U (IntAct/BioGRID) [PMID 19690564]; UCN3 (BioGRID) [PMID 33961781].